Organism: Homo sapiens
Source: Harmonizome dataset GO Cellular Component Annotations 2015
Set type: cellular component

Genes (78):
DEFB1, MUC7, MMP16, MUC6, BLZF1, WNT3, OMD, AGRN, WNT1, BCAN, MUC16, PCSK5, ZG16, MUC21, MUC2, MMP11, AGRP, GOLIM4, PROC, BGN, OGN, INS, LUM, PCSK6, KERA,
CSPG5, RAB33B, GPC2, GPC3, SDF4, WNT7A, NCAN, F10, F7, VCAN, MUC13, MUC15, GPC1, MUC4, PPIL2, GPC4, SDC3, WNT4, F9, DEFA6, GPC6, SDC2, DEFA3, WNT5A, WNT5B,
DEFA4, PROS1, CSPG4, WNT7B, GAS6, PROZ, WNT3A, DEFA5, MUC17, TGFB1, MUCL1, MMP14, FMOD, SDC4, MUC20, FURIN, WNT6, SOD3, GPC5, NGF, SDC1, F2, HSPG2, DCN, HS3ST1,
PRELP, MUC1, MUC5B

Gene set: golgi lumen
The volume enclosed by the membranes of any cisterna or subcompartment of the Golgi apparatus, including the cis- and trans-Golgi networks. (Gene Ontology, GO_0005796)
Link: http://amigo.geneontology.org/amigo/term/GO:0005796
